# malaria

Organism: Xenopus laevis
Source: Alliance of Genome Resources disease annotations
Evidence codes: IEA electronic annotation

A parasitic protozoa infectious disease characterized as a vector-borne infectious disease caused by the presence of protozoan parasites of the genus Plasmodium in the red blood cells, transmitted from an infected to an uninfected individual by the bite of anopheline mosquitoes, and characterized by periodic attacks of chills and fever that coincide with mass destruction of blood cells and the release of toxic substances by the parasite at the end of each reproductive cycle.

Associated genes (29):
- apoe.L (apolipoprotein E L homeolog): implicated via orthology, IEA based on APOE (Hsa)
- apoe.S (apolipoprotein E S homeolog): implicated via orthology, IEA based on APOE (Hsa)
- cbs.L (cystathionine-beta-synthase L homeolog): implicated via orthology, IEA based on CBS (Hsa)
- cbs.S (cystathionine-beta-synthase S homeolog): implicated via orthology, IEA based on CBS (Hsa)
- cd36.L (CD36 molecule (CD36 blood group) L homeolog): implicated via orthology, IEA based on CD36 (Hsa)
- cd36.S (CD36 molecule (CD36 blood group) S homeolog): implicated via orthology, IEA based on CD36 (Hsa)
- cish.L (cytokine inducible SH2 containing protein L homeolog): implicated via orthology, IEA based on CISH (Hsa)
- cish.S (cytokine inducible SH2 containing protein S homeolog): implicated via orthology, IEA based on CISH (Hsa)
- ctla4.L (cytotoxic T-lymphocyte associated protein 4 L homeolog): marker via orthology, IEA based on CTLA4 (Hsa)
- ctla4.S (cytotoxic T-lymphocyte associated protein 4 S homeolog): marker via orthology, IEA based on CTLA4 (Hsa)
- foxp3.L (forkhead box P3 L homeolog): marker via orthology, IEA based on FOXP3 (Hsa)
- foxp3.S (forkhead box P3 S homeolog): marker via orthology, IEA based on FOXP3 (Hsa)
- g6pd.L (glucose-6-phosphate dehydrogenase L homeolog): implicated via orthology, IEA based on G6PD (Hsa)
- g6pd.S (glucose-6-phosphate dehydrogenase S homeolog): implicated via orthology, IEA based on G6PD (Hsa)
- gypc.L (glycophorin C (Gerbich blood group) L homeolog): implicated via orthology, IEA based on GYPC (Hsa)
- gypc.S (glycophorin C (Gerbich blood group) S homeolog): implicated via orthology, IEA based on GYPC (Hsa)
- ncr3.L (natural cytotoxicity triggering receptor 3 L homeolog): implicated via orthology, IEA based on NCR3 (Hsa)
- nos2.L (nitric oxide synthase 2 L homeolog): implicated via orthology, IEA based on NOS2 (Hsa)
- nos2.S (nitric oxide synthase 2 S homeolog): implicated via orthology, IEA based on NOS2 (Hsa)
- pklr.L (pyruvate kinase L/R L homeolog): implicated via orthology, IEA based on PKLR (Hsa)
- pklr.S (pyruvate kinase L/R S homeolog): implicated via orthology, IEA based on PKLR (Hsa)
- slc19a1.L (solute carrier family 19 (folate transporter), member 1 L homeolog): implicated via orthology, IEA based on SLC19A1 (Hsa)
- slc4a1.L (solute carrier family 4 member 1 (Diego blood group) L homeolog): implicated via orthology, IEA based on SLC4A1 (Hsa)
- slc4a1.S (solute carrier family 4 member 1 (Diego blood group)S homeolog): implicated via orthology, IEA based on SLC4A1 (Hsa)
- tbx21.L (T-box 21 L homeolog): marker via orthology, IEA based on TBX21 (Hsa)
- tbx21.S (T-box 21 S homeolog): marker via orthology, IEA based on TBX21 (Hsa)
- tirap.L (toll-interleukin 1 receptor (TIR) domain containing adaptor protein L homeolog): implicated via orthology, IEA based on TIRAP (Hsa)
- tnf.L (tumor necrosis factor L homeolog): implicated via orthology, IEA based on TNF (Hsa)
- tnf.S (tumor necrosis factor S homeolog): implicated via orthology, IEA based on TNF (Hsa)

Further genes annotated to more specific terms (13):
- abo.2.L (ABO, alpha 1-3-N-acetylgalactosaminyltransferase and alpha 1-3-galactosyltransferase gene 2 L homeolog)
- cast.S (calpastatin S homeolog)
- adamts13.L (ADAM metallopeptidase with thrombospondin type 1 motif 13 L homeolog)
- ace2.S (angiotensin converting enzyme 2 S homeolog)
- mbl2.L (mannose binding lectin 2 L homeolog)
- abo.3.L (ABO, alpha 1-3-N-acetylgalactosaminyltransferase and alpha 1-3-galactosyltransferase gene 3 L homeolog)
- cast.L (calpastatin L homeolog)
- abop.L
- ace2.L (angiotensin converting enzyme 2 L homeolog)
- il10.L (interleukin 10 L homeolog)
- gstp1.L (glutathione S-transferase pi 1 L homeolog)
- abo.4.L (ABO, alpha 1-3-N-acetylgalactosaminyltransferase and alpha 1-3-galactosyltransferase gene 4 L homeolog)
- il10.S (interleukin 10 S homeolog)

Identifier: DOID:12365
Synonyms: ICAM1-RELATED CONDITION; induced malaria; MALS; marsh fever; NCR3-RELATED CONDITION; NOS2-RELATED CONDITION
Parent terms: is a parasitic infectious disease; is a parasitic protozoa infectious disease
Child terms with annotated genes: Plasmodium falciparum malaria (15); cerebral malaria (2)
